Organism: Homo sapiens
Source: Harmonizome dataset GeneRIF Biological Term Annotations
Set type: biological term
Association: gene-biological term associations from literature-supported statements describing functions of genes
Measurement: association by literature curation

Genes (12):
- IAPP (islet amyloid polypeptide)
- GCG (glucagon)
- INS (insulin)
- GNB3 (G protein subunit beta 3)
- UCN2 (urocortin 2)
- APP (amyloid beta precursor protein)
- SFRP2 (secreted frizzled related protein 2)
- CRH (corticotropin releasing hormone)
- PYY (peptide YY)
- CCK (cholecystokinin)
- PPY (pancreatic polypeptide)
- GHRL (ghrelin and obestatin prepropeptide)

Set: emptying
